Organism: Mus musculus
Source: miEAA, GO Annotations indirect mature

microRNAs (82):
mmu-miR-324-3p, mmu-miR-16-5p, mmu-miR-1981-5p, mmu-miR-3473c, mmu-miR-34b-5p, mmu-miR-1198-5p, mmu-miR-3065-5p, mmu-miR-449c-5p, mmu-miR-1894-5p, mmu-miR-362-3p, mmu-miR-1946b, mmu-miR-3085-3p, mmu-miR-1a-3p, mmu-miR-329-3p, mmu-miR-466f-3p, mmu-miR-466p-5p, mmu-miR-15a-5p, mmu-miR-150-5p, mmu-miR-760-3p, mmu-miR-466k, mmu-miR-495-3p, mmu-miR-466a-5p, mmu-miR-125a-3p, mmu-miR-3110-5p, mmu-miR-3097-3p,
mmu-miR-181a-5p, mmu-miR-3089-5p, mmu-miR-511-3p, mmu-miR-125b-1-3p, mmu-miR-5127, mmu-miR-717, mmu-miR-362-5p, mmu-miR-5125, mmu-miR-149-5p, mmu-miR-466i-3p, mmu-miR-339-5p, mmu-miR-706, mmu-miR-665-3p, mmu-miR-1930-5p, mmu-miR-335-3p, mmu-miR-148b-3p, mmu-miR-34a-5p, mmu-miR-223-3p, mmu-miR-34c-5p, mmu-miR-3064-5p, mmu-miR-546, mmu-miR-466l-5p, mmu-miR-466e-5p, mmu-miR-449b, mmu-miR-449a-5p,
mmu-miR-742-3p, mmu-miR-297a-5p, mmu-miR-148a-3p, mmu-miR-124-3p, mmu-miR-10b-5p, mmu-miR-1187, mmu-miR-10a-5p, mmu-miR-1199-5p, mmu-miR-133a-3p, mmu-miR-758-3p, mmu-miR-9-5p, mmu-miR-194-5p, mmu-miR-27a-3p, mmu-miR-804, mmu-miR-1195, mmu-miR-1192, mmu-miR-290a-5p, mmu-miR-1960, mmu-miR-29a-3p, mmu-miR-301b-3p, mmu-miR-1896, mmu-miR-340-5p, mmu-miR-466i-5p, mmu-miR-466d-5p, mmu-miR-19b-3p,
mmu-miR-709, mmu-miR-343, mmu-miR-292a-5p, mmu-miR-7b-5p, mmu-miR-152-3p, mmu-miR-1971, mmu-miR-677-5p

microRNA set: platelet activation (GO:0030168)
